# increased plasma membrane permeability

Organism: Schizosaccharomyces pombe
Source: PomBase single-locus phenotype annotations

A physical cellular phenotype observed in the vegetative growth phase of the life cycle in which the permeability of the plasma membrane to one or more substances is greater than normal.

Genes whose perturbation gives this phenotype (4):
- ppr10 (protein Ppr10): ppr10::KanMX6 (disruption, Null, microscopy) PMID:27886462
- ppr4 (translation regulator Ppr4): ppr4delta (deletion, microscopy) PMID:27886462
- ppr6 (PPR-repeat protein ppr6): ppr6delta (deletion, microscopy) PMID:27886462
- ppr3 (PPR repeat-containing protein Ppr3): ppr3delta (deletion, microscopy) PMID:27886462

Identifier: FYPO:0005824
Synonyms: increased plasma membrane permeability during vegetative growth
Parent terms: is a abnormal plasma membrane morphology during vegetative growth
